GO term: proton-translocating NAD(P)+ transhydrogenase activity
Species: Xenopus laevis
Database: Gene Ontology annotations
Description: Catalysis of the reaction: H+(in) + NAD+ + NADPH = H+(out) + NADH + NADP+.
Identifier: GO:0008750
Parent terms: is a proton transmembrane transporter activity; is a oxidoreduction-driven active transmembrane transporter activity; is a active monoatomic ion transmembrane transporter activity
Aspect: molecular function
Evidence codes: IEA electronic annotation

Genes annotated directly (2):
- nnt.L (nicotinamide nucleotide transhydrogenase L homeolog): enables, IEA
- nnt.S (nicotinamide nucleotide transhydrogenase S homeolog): enables, IEA
